microRNA set: AGUUUAU
Species: Mus musculus
Database: miEAA, miRBase Seed family mature

microRNAs (1):
mmu-miR-21b
